positive regulation of granulocyte differentiation
Mus musculus, Gene Ontology annotations

Any process that activates or increases the frequency, rate or extent of granulocyte differentiation.

Identifier: GO:0030854
Synonyms: up regulation of granulocyte differentiation; up-regulation of granulocyte differentiation; upregulation of granulocyte differentiation
Parent terms: is a positive regulation of myeloid leukocyte differentiation; is a regulation of granulocyte differentiation
Regulates: positively regulates granulocyte differentiation
Child terms with annotated genes: positive regulation of eosinophil differentiation (2); positive regulation of neutrophil differentiation (2)
Aspect: biological process
Evidence codes: IBA biological aspect of ancestor; IDA direct assay; IEA electronic annotation; IMP mutant phenotype; ISO sequence orthology; ISS sequence or structural similarity

Genes annotated directly (8):
- Evi2b (ecotropic viral integration site 2b): involved in, IMP PMID:28186500; ISS; IEA; ISO
- Gfi1b (growth factor independent 1B): involved in, IDA PMID:17707228
- Hax1 (HCLS1 associated X-1): involved in, IEA; ISO
- Hcls1 (hematopoietic cell specific Lyn substrate 1): involved in, IMP PMID:23001182; IEA; ISO
- Lef1 (lymphoid enhancer binding factor 1): involved in, ISO
- Mir223 (microRNA 223): acts upstream of or within, IMP (occurs in bone marrow; positively regulates granulocyte differentiation) PMID:18278031
- Runx1 (runt related transcription factor 1): involved in, ISS; ISO
- Tesc (tescalcin): involved in, ISS; IBA; ISO

Further genes annotated to more specific terms (3):
- Trib1 (tribbles pseudokinase 1)
- Il5 (interleukin 5)
- Ikzf1 (IKAROS family zinc finger 1)
